Organism: Homo sapiens
Source: Probes & Drugs

Targets (4):
- FLT3 (fms related receptor tyrosine kinase 3): biochemical pActivity 7.74
- IRAK4 (interleukin 1 receptor associated kinase 4): biochemical pActivity 6.36
- JAK2 (Janus kinase 2): biochemical pActivity 6.23
- KIT (KIT proto-oncogene, receptor tyrosine kinase): biochemical pActivity 6.78

Compound: PD084740
